Organism: Mus musculus
Source: Mouse Genome Informatics, Mammalian Phenotype annotations of single-gene genotypes

Genes whose perturbation gives this phenotype (36):
- S100a1 (S100 calcium binding protein A1): S100a1<tm1Jhh>/S100a1<tm1Jhh> PMID:25395393
- Il13ra1 (interleukin 13 receptor, alpha 1): Il13ra1<tm1Twy>/Y PMID:18066066
- Mb (myoglobin): Mb<tm1Wlm>/Mb<tm1Wlm> PMID:12881221
- hph1 (hyperphenylalaninemia 1): hph1/hph1 PMID:15824199
- Tyk2 (tyrosine kinase 2): Tyk2<tm1Biat>/Tyk2<tm1Biat> PMID:16148148
- Asl (argininosuccinate lyase): Asl<tm1Brle>/Asl<tm1Brle> PMID:22081021
- Hspa1b (heat shock protein family A (Hsp70) member 1B): Hspa1b<tm1Clib>/Hspa1b<tm1Clib> PMID:12049720
- Prdx5 (peroxiredoxin 5): Prdx5<tm1.1(KOMP)Vlcg>/Prdx5<tm1.1(KOMP)Vlcg> PMID:30044981
- Icam1 (intercellular adhesion molecule 1): Icam1<tm1Bay>/Icam1<tm1Bay> PMID:17291995
- Ctnnb1 (catenin beta 1): Ctnnb1<tm1(Nfkbia)Rsu>/Ctnnb1<+> PMID:11585809
- Cav1 (caveolin 1, caveolae protein): Cav1<tm1Mls>/Cav1<tm1Mls> PMID:16982927; Cav1<tm1Mls>/Cav1<tm1Mls> PMID:15937515; Cav1<tm1Krc>/Cav1<tm1Krc> PMID:12177436
- Cd300lf (CD300 molecule like family member F): Cd300lf<tm1Gne>/Cd300lf<tm1Gne> PMID:20038601
- Hprt1 (hypoxanthine phosphoribosyltransferase 1): Hprt1<tm4(Tek-IGF1R)Geno>/Y PMID:22733797
- Zfp36 (zinc finger protein 36): Zfp36<tm1Pjb>/Zfp36<tm1Pjb> PMID:24727475
- Ifng (interferon gamma): Ifng<tm1Ts>/Ifng<tm1Ts> PMID:17475277
- Vdr (vitamin D (1,25-dihydroxyvitamin D3) receptor): Vdr<tm1Rge>/Vdr<tm1Rge> PMID:17551101
- Cybb (cytochrome b-245, beta polypeptide): Cybb<tm1Din>/Y PMID:14718366
- Pecam1 (platelet/endothelial cell adhesion molecule 1): Pecam1<Gt(OST16303)Lex>/Pecam1<Gt(OST16303)Lex> PMID:16166207
- P2rx4 (purinergic receptor P2X, ligand-gated ion channel 4): P2rx4<tm1Ando>/P2rx4<tm1Ando> PMID:16327800
- Apex1 (apurinic/apyrimidinic endonuclease 1): Apex1<tm1Cur>/Apex1<+> PMID:15472121
- Fam3a (FAM3 metabolism regulating signaling molecule A): Fam3a<em1Cya>/Fam3a<em1Cya> PMID:28562339
- Ddah1 (dimethylarginine dimethylaminohydrolase 1): Ddah1<tm1Pval>/Ddah1<+> PMID:17273169; Ddah1<tm1.1Yjch>/Ddah1<tm1.1Yjch> PMID:21493890
- Kcna5 (potassium voltage-gated channel, shaker-related subfamily, member 5): Kcna5<tm1Hket>/Kcna5<tm1Hket> PMID:17055293
- Dusp1 (dual specificity phosphatase 1): Dusp1<tm1Brv>/Dusp1<tm1Brv> PMID:16380513
- Bcl3 (B cell leukemia/lymphoma 3): Bcl3<tm1Sbn>/Bcl3<tm1Sbn> PMID:9133427
- Il10 (interleukin 10): Il10<tm1Cgn>/Il10<tm1Cgn> PMID:15618456
- Rnf20 (ring finger protein 20): Rnf20<Gt(RRJ249)Byg>/Rnf20<+> PMID:26854224
- Bmal1 (basic helix-loop-helix ARNT like 1): Bmal1<tm1Bra>/Bmal1<tm1Bra> PMID:21799179
- Lbp (lipopolysaccharide binding protein): Lbp<tm1Buru>/Lbp<tm1Buru> PMID:11160257
- Stat1 (signal transducer and activator of transcription 1): Stat1<tm1Rds>/Stat1<tm1Rds> PMID:17475277
- Ahcy (S-adenosylhomocysteine hydrolase): Ahcy<em1Cya>/Ahcy<+> PMID:30773021
- Apoe (apolipoprotein E): Apoe<tm1Unc>/Apoe<tm1Unc> PMID:30773021
- Snta1 (syntrophin, acidic 1): Snta1<tm1Scf>/Snta1<tm1Scf> PMID:10995443
- Il18 (interleukin 18): Il18<tm1Khe>/Il18<tm1Khe> PMID:18573894
- Adipoq (adiponectin, C1Q and collagen domain containing): Adipoq<tm1Chan>/Adipoq<tm1Chan> PMID:17549259
- Slfn2 (schlafen 2): Slfn2<m1Btlr>/Slfn2<m1Btlr> PMID:20190759

Further genes annotated to more specific terms (9):
Prkce Hmgxb4 Arg1 Tlr2 H2-M3 Ticam1 Mir146 Ccr1 Ccr6

Phenotype: abnormal nitric oxide homeostasis
anomaly in the processes involved in the maintenance of an internal equilibrium of nitric oxide, a free radical gas and a potent vasodilator
Identifier: MP:0003957
Synonyms: abnormal endothelium derived relaxation factor homeostasis
Parent terms: is a abnormal gas homeostasis
Child terms with annotated genes: abnormal macrophage nitric oxide production (11)
